Organism: Sus scrofa
Source: Gene Ontology annotations
Aspect: molecular function
Evidence codes: IEA electronic annotation

Genes annotated directly (1):
- DLST (dihydrolipoamide S-succinyltransferase): enables, IEA

GO term: dihydrolipoyllysine-residue glutaryltransferase activity
Catalysis of the reaction: N6-[(R)-dihydrolipoyl]-L-lysyl-[protein] + glutaryl-CoA = CoA + N6-[(R)-S8-glutaryldihydrolipoyl]-L-lysyl-[protein].
Identifier: GO:0120571
Parent terms: is a acyltransferase activity, transferring groups other than amino-acyl groups
